Organism: Mus musculus
Source: Rat Genome Database disease ontology annotations
Evidence codes: IAGP association of genotype and phenotype; ISO sequence orthology

Genes annotated directly (4):
- Dnm2 (dynamin 2): ISO from ClinVar PMID:18414213
- Myf6 (myogenic factor 6): ISO from ClinVar PMID:25741868
- Stim1 (stromal interaction molecule 1): IAGP from MouseDO; ISO from OMIM; ISO from ClinVar PMID:23332920
- Ttn (titin): ISO from ClinVar PMID:25589632

Disease: tubular aggregate myopathy 1
A myopathy that is characterized by the presence of tubular aggregates in myofibrils and has material basis in heterozygous mutation in the STIM1 gene on chromosome 11p15.
Identifier: DOID:0080089
Synonyms: autosomal dominant myotubular myopathy; TAM1
Parent terms: is a autosomal dominant disease; is a Tubular Aggregate Myopathies
